Organism: Saccharomyces cerevisiae S288C
Source: Alliance of Genome Resources disease annotations
Evidence codes: IEA electronic annotation; IMP mutant phenotype; ISS sequence or structural similarity

Associated genes (23):
- IDP2 (isocitrate dehydrogenase (NADP(+)) IDP2): implicated via orthology, IEA based on IDH1 (Hsa)
- MUP1 (Mup1p): marker via orthology, IEA based on SLC7A5 (Hsa)
- STE7 (mitogen-activated protein kinase kinase STE7): marker via orthology, IEA based on MAP2K2 (Hsa)
- POL2 (DNA polymerase epsilon catalytic subunit): implicated, IMP PMID:29352080; ISS based on POLE (Hsa) PMID:29352080
- UBP8 (ubiquitin-specific protease UBP8): implicated, IMP PMID:35626719; ISS based on USP22 (Hsa) PMID:35626719
- IDP3 (isocitrate dehydrogenase (NADP(+)) IDP3): implicated via orthology, IEA based on IDH1 (Hsa)
- CAK1 (cyclin-dependent protein kinase-activating kinase CAK1): implicated via orthology, IEA based on CDK4 (Hsa) | marker via orthology, IEA based on CDK6 (Hsa)
- SCH9 (serine/threonine protein kinase SCH9): implicated via orthology, IEA based on AKT3 (Hsa)
- RPL33B (60S ribosomal protein eL33 RPL33B): marker via orthology, IEA based on RPL35A (Hsa)
- PBS2 (mitogen-activated protein kinase kinase PBS2): marker via orthology, IEA based on MAP2K2 (Hsa)
- CAC2 (Cac2p): marker via orthology, IEA based on CHAF1B (Hsa)
- NPP1 (nucleotide diphosphatase/phosphodiesterase NPP1): marker via orthology, IEA based on ENPP1 (Hsa)
- ARP3 (actin-related protein 3): marker via orthology, IEA based on ACTR3 (Hsa)
- RPL33A (60S ribosomal protein eL33 RPL33A): marker via orthology, IEA based on RPL35A (Hsa)
- VPS30 (beclin 1): marker via orthology, IEA based on BECN1 (Hsa)
- MGT1 (methylated-DNA--protein-cysteine methyltransferase): implicated via orthology, IEA based on MGMT (Hsa)
- UTP10 (snoRNA-binding rRNA-processing protein UTP10): marker via orthology, IEA based on HEATR1 (Hsa)
- RPL5 (60S ribosomal protein uL18 RPL5): implicated via orthology, IEA based on RPL5 (Hsa)
- YFH1 (ferroxidase): implicated via orthology, IEA based on FXN (Hsa)
- NPP2 (nucleotide diphosphatase/phosphodiesterase NPP2): marker via orthology, IEA based on ENPP1 (Hsa)
- CTS2 (putative chitinase): marker via orthology, IEA based on CHI3L1 (Hsa)
- IDP1 (isocitrate dehydrogenase (NADP(+)) IDP1): implicated via orthology, IEA based on IDH1 (Hsa)
- ATG8 (ubiquitin-like protein ATG8): implicated via orthology, IEA based on MAP1LC3A (Hsa)

Further genes annotated to more specific terms (2):
- EFT1 (elongation factor 2)
- EFT2 (elongation factor 2)

Disease: glioblastoma
A malignant astrocytoma characterized by the presence of small areas of necrotizing tissue that is surrounded by anaplastic cells as well as the presence of hyperplastic blood vessels, and that has material basis in abnormally proliferating cells derives from multiple cell types including astrocytes and oligondroctyes.
Identifier: DOID:3068
Synonyms: adult glioblastoma multiforme; GBM; glioblastoma multiforme; glioblastomas; grade IV adult astrocytic tumor; grade IV astrocytoma
Parent terms: is a malignant astrocytoma
Child terms with annotated genes: brain glioblastoma multiforme (2)
